Human rhinovirus B91 2A
Homo sapiens, Enrichr library Virus-Host PPI P-HIPSTer 2020

Set type: human proteins that interact, or are predicted to interact, with a virus or viral protein
Resource: http://phipster.org/

Genes (14):
YWHAE, SRC, SUMO2, STAT3, ATM, SFN, YWHAB, YWHAH, GRB2, YWHAQ, YWHAZ, ARHGEF4, YWHAG, STAT1
